Transcription factor: ZNF721 (zinc finger protein 721)
Species: Homo sapiens
Database: ChEA3 tissue library, osteoblast
Content: genes co-expressed with the factor in samples of this tissue

Co-expressed genes (300):
RBM26, RPS6KB1, METTL14, GGNBP2, RUFY2, MARCHF7, LRRC37BP1, HYCC2, MTX3, ARID4A, PGGT1B, PPP4R2, TTC19, CEP95, SNRNP48, IKZF5, MFSD8, MTERF1, ZUP1, ATP11B, ZBTB11, SCGB2B2, ARID4B, FBXO3, MAP2K4,
TAB3, ZNF800, ODR4, BTBD1, RBM41, PPP2R5E, FKTN, SCAF11, ETAA1, ASB14, RIC8B, CHIC1, FGFR1OP2, RAD17, PPM1A, MYSM1, KRR1, ZNF197, RCOR3, KIF3A, OGA, GNPDA2, TRAPPC6B, CAPN7, AKTIP,
CDC37L1, ZNF420, DNAJB14, HCFC2, BRAF, EMC2, RGPD6, ZNF354C, GMCL1, FAM76B, NHLRC2, SOS1, PAXBP1, HDHD2, ZDHHC17, BMI1, UPRT, THOC1, NADK2, AKAP11, ETFRF1, RBAK, ZNF441, NAALADL2, AGGF1,
LMBR1, ZNF84, ALG13, SENP6, NKTR, AGL, DCUN1D1, CLHC1, CCDC80, TRPC1, RABGGTB, ZNF227, PKN2, BMPR2, MET, CCNT2, RNF38, WDR26, HOOK3, USP12, SPOPL, ZNF655, SLC25A36, PMS1, FBXL17,
PRKAA1, FBXO11, ZNF33A, ARL1, BNIP2, BMS1P1, ZNF189, SPRED1, FAABTP, SMC5, MSS51, RNF170, GPBP1, TBC1D23, MIGA1, ZNF287, TMF1, CNOT6L, VPS54, SCAF8, ZNF680, OR2C3, ARL5A, RCHY1, ZNF12,
DLD, RABGEF1, SIKE1, TAPT1, ZFP90, CPNE3, ABHD13, UBE2D1, POLK, GOLM2, MORC3, VAMP4, ANAPC4, KRIT1, CCDC82, ATRX, LANCL1, SLC30A9, DPY19L4, GOLGA8A, TMED10, ZNF91, PPP4R3B, FBXW11, ARB2A,
SPAST, YTHDC2, SAMD8, FBXO28, PTAR1, DPP8, LATS1, AP5M1, YTHDF3, LPGAT1, SOS2, TRIM33, ZMYM5, TTC13, UBE3A, CBLL1, ZDHHC21, UBXN2B, DCAF10, USP48, FNBP4, RSF1, SLK, ZNF638, CUL3,
CILK1, HIBCH, ZNF682, CRYZP1, ZBTB1, RSPRY1, ZNF449, ZNF614, ZNF770, RP11-632K20.7, RWDD3, ZXDB, GTF2A1, FOXJ3, SS18, PPP1R2, ZNF559, UBXN4, RAB22A, FBXL3, ZNF461, PDIK1L, ZNF44, UBR3, TBC1D19,
BCLAF3, ERGIC2, TMED5, PIGB, DDHD2, ANKRD26, ZNF195, NIPBL, IFT80, AFF4, UBXN7, KIAA0232, ZNF148, TMEM106B, MARCHF1, RNF139, ZNF45, HCG9P5, NF1, GPR135, PEX1, DMTF1, ZFC3H1, PRPF39, WAPL,
AKAP9, DIO1, PIGF, CCDC39, RALGAPB, STRN, DYNC2LI1, NAPEPLD, C2orf69, TM9SF3, TAOK1, RAB3GAP1, CLIC4, RFX7, MYNN, SPPL2A, EBF3, ZFP28, RNF103, PRPF18, BPTF, ZFP3, NAA30, CSPP1, GPATCH2L,
FAM8A1, LUC7L2, ABI1, ZKSCAN8, PLAA, REEP3, ADAM9, MKLN1, CASD1, SON, MUC21, PJA2, PTPN4, CALM2P2, RP11-266K4.1, LZIC, XX-CR54.1, ZHX1, CEP290, KRABD5, CH507-9B2.9, CLCC1, SGPP1, DCTN4, ZNF654,
CCDC146, FSD1L, AFTPH, ZMYM1, NFAT5, IFNAR1, FAM135A, SACM1L, CMTM4, POLI, TRMT1L, ABCD3, DCUN1D4, SIRT1, TMEM161B, TBC1D3P5, CLOCK, RNPC3, ANKRD12, PIGK, TRIM23, MED7, BTAF1, HS2ST1, CD58
